# malate dehydrogenase (decarboxylating) (NAD+) activity

Organism: Rattus norvegicus
Source: Gene Ontology annotations
Aspect: molecular function
Evidence codes: IEA electronic annotation; ISO sequence orthology

Catalysis of the reaction: (S)-malate + NAD+ = pyruvate + CO2 + NADH.

Genes annotated directly (1):
- Me2 (malic enzyme 2): enables, IEA; ISO

Identifier: GO:0004471
Synonyms: malate dehydrogenase (oxaloacetate-decarboxylating) activity
Parent terms: is a malic enzyme activity; is a oxidoreductase activity, acting on the CH-OH group of donors, NAD or NADP as acceptor
